microRNA set: positive regulation of mitochondrial outer membrane permeabilization involved in apoptotic signaling pathway
Species: Homo sapiens
Database: miEAA, miRPathDB GO Biological process mature

microRNAs (27):
hsa-miR-125a-5p, hsa-miR-125b-5p, hsa-miR-135a-5p, hsa-miR-148a-3p, hsa-miR-193a-3p, hsa-miR-193b-3p, hsa-miR-203a-3p, hsa-miR-205-5p, hsa-miR-21-5p, hsa-miR-214-3p, hsa-miR-223-3p, hsa-miR-27a-3p, hsa-miR-29a-3p, hsa-miR-29b-3p, hsa-miR-30a-3p, hsa-miR-30a-5p, hsa-miR-30e-3p, hsa-miR-33a-5p, hsa-miR-33b-5p, hsa-miR-34a-5p, hsa-miR-3606-3p, hsa-miR-5003-5p, hsa-miR-513a-3p, hsa-miR-513c-3p, hsa-miR-877-3p,
hsa-miR-892b, hsa-miR-96-5p
